gps
Homo sapiens, Harmonizome dataset GeneRIF Biological Term Annotations

Set type: biological term
Association: gene-biological term associations from literature-supported statements describing functions of genes
Measurement: association by literature curation

Genes (7):
ADGRE5, ADGRG1, BCAM, BST2, CDH2, GP1BA, PKD1
